Organism: Caenorhabditis elegans
Source: WormBase anatomy annotations
Further genes annotated only to more specific terms: 2047

Genes expressed here (45):
- pcdr-1 (Melatonin receptor pdcr-1): enriched, WBPaper00024970; WBPaper00050990
- unc-46 (Lysosome-associated membrane glycoprotein 5): WBPaper00030788 | enriched, WBPaper00024970; WBPaper00037950
- glna-3 (Putative glutaminase 3): enriched, WBPaper00024970; WBPaper00037950; WBPaper00050990
- F13H10.1 (MADF domain-containing protein): enriched, WBPaper00024970; WBPaper00037950; WBPaper00050990
- madd-4 (Protein madd-4): WBPaper00040335; WBPaper00061622 | enriched, WBPaper00024970; WBPaper00037950
- dop-3 (Dopamine receptor 3): WBPaper00044686
- ccch-1 (C3H1-type domain-containing protein): WBPaper00038444
- skn-1 (BZIP domain-containing protein;Protein skinhead-1): WBPaper00044743
- nlg-1 (Carboxylesterase type B domain-containing protein;Neuroligin-1): WBPaper00046868; WBPaper00046869
- ins-4 (putative insulin-like peptide beta-type 1): WBPaper00042400
- pkc-1 (Protein kinase C;Protein kinase C-like 1B): WBPaper00028820
- clp-4 (Calpain clp-4): WBPaper00040962
- tcab-1 (WD_REPEATS_REGION domain-containing protein): WBPaper00051235
- clp-7 (Calpain catalytic domain-containing protein): WBPaper00040962
- unc-119 (Protein unc-119): WBPaper00004942
- unc-41 (Putative stoned B-like protein): WBPaper00041308 | enriched, WBPaper00024970; WBPaper00037950
- sng-1 (Synaptogyrin homolog 1): WBPaper00031996; WBPaper00039786 | enriched, WBPaper00024970; WBPaper00037950
- ric-7 (CRAL-TRIO domain-containing protein;DUF1336 domain-containing protein;uncharacterized protein): WBPaper00040694; WBPaper00045008
- casy-1 (Calsyntenin C-terminal domain-containing protein;Secreted calsyntenin-1): WBPaper00053832
- clp-1 (Calpain clp-1): WBPaper00040962
- sphk-1 (Sphingosine kinase 1): WBPaper00041106
- nrx-1 (Neurexin-3-beta): WBPaper00046868
- maco-1 (Macoilin): WBPaper00038258
- eel-1 (HECT-type E3 ubiquitin transferase): WBPaper00026667; WBPaper00051148
- unc-47 (Vesicular GABA transporter): WBPaper00031112; WBPaper00041608 | enriched, WBPaper00024970; WBPaper00037950; WBPaper00050990
- aipr-1 (AIP/AIPL N-terminal FKBP-type PPIase domain-containing protein): WBPaper00053330
- unc-16 (JNK-interacting protein): WBPaper00045350
- unc-80 (Protein unc-80): WBPaper00031000 | enriched, WBPaper00024970; WBPaper00037950
- ina-1 (Integrin alpha ina-1): WBPaper00057276
- unc-29 (Acetylcholine receptor subunit beta-type unc-29): WBPaper00048563 | enriched, WBPaper00037950
- ckr-2 (G-protein coupled receptors family 1 profile domain-containing protein): WBPaper00039875
- unc-30 (Homeobox domain-containing protein;Homeobox protein unc-30): WBPaper00053207 | enriched, WBPaper00024970; WBPaper00037950
- cle-1 (Collagen alpha-1(XVIII) chain;Endostatin domain-containing protein;Fibronectin type-III domain-containing protein): WBPaper00067349 | enriched, WBPaper00037950
- rhgf-1 (Guanine nucleotide exchange factor): enriched, WBPaper00024970; WBPaper00050990
- gnrr-3 (G-protein coupled receptors family 1 profile domain-containing protein): WBPaper00059841
- lgc-46 (putative ligand-gated ion channel 46): WBPaper00050365 | enriched, WBPaper00024970
- ncs-2 (Neuronal calcium sensor 2): WBPaper00051225
- mec-15 (F-box/WD repeat-containing protein mec-15): WBPaper00042163
- emb-27 (Cell division cycle protein 16 homolog): WBPaper00044582
- snt-3 (C2 domain-containing protein): WBPaper00061027
- gar-2 (G-protein coupled receptors family 1 profile domain-containing protein;Muscarinic acetylcholine receptor gar-2): enriched, WBPaper00024970 | partial, WBPaper00032008
- fshr-1 (G-protein coupled receptors family 1 profile domain-containing protein): partial, WBPaper00026667
- acy-1 (adenylate cyclase): WBPaper00053207
- M03E7.1 (Major sperm protein): enriched, WBPaper00024970; WBPaper00037950; WBPaper00050990
- rsbp-1 (Abi_C domain-containing protein): WBPaper00041132

Genes expressed here: WBPaper00026667 (7):
- apa-2 (AP-2 complex subunit alpha)
- did-2 (Charged multivesicular body protein 1b)
- figo-1 (SAC domain-containing protein)
- glb-10 (Globin domain-containing protein)
- nab-1 (Neurabin-1)
- pacs-1 (Phosphofurin acidic cluster sorting protein 2)
- wwp-1 (E3 ubiquitin-protein ligase wwp-1)

Genes expressed here: enriched, WBPaper00024970 (188):
abu-15, ace-3, add-1, aex-6, appg-1, appg-2, arcp-1, atln-2, B0280.7, B0395.3, C04A11.1, C15H9.11, C26B2.8, C26D10.6, C30F12.3, C30G12.1, C34E11.2, C44C10.9, C50D2.2, C50E3.6, C54G4.4, cah-6, cal-4, cdka-1, cest-26,
che-12, chtb-3, col-131, cutl-15, D1054.9, dat-1, DH11.5, dlk-1, dop-1, dop-5, E02A10.3, eat-4, egl-3, egl-8, F02A9.1, F10E9.1, F13C5.1, F18E9.1, F21D12.3, F21E9.2, F28F5.4, F29A7.4, F35A5.1, F38H4.3, F46C5.2,
F53A9.3, F53A9.9, F54D5.15, F59B10.3, F59B8.1, flp-11, flp-12, flp-13, flp-18, flp-19, flp-2, flp-21, flp-22, flp-24, flp-5, flp-8, flp-9, gegf-1, glb-27, glb-33, glr-5, gmap-2, H03E18.2, H04M03.12, H10D18.5,
H35B03.1, hecw-1, htrl-1, ida-1, idpp-11, ilys-4, inpp-1, ins-17, jnk-1, K02D10.3, kin-36, klp-7, lagr-1, latd-1, lec-3, lec-8, lfi-1, lron-5, lrpc-1, M03F8.6, M04G7.1, M60.6, mfsd-6, mgl-1, mgl-2,
msi-1, myo-1, myo-2, myo-5, nac-3, ncx-4, nep-12, nhr-213, nlp-10, nlp-11, nlp-13, nlp-15, nlp-3, nlp-35, nlp-51, nlp-55, nlp-8, nlp-80, nlp-9, nlp-99, nmtn-1, nssp-51, nssp-64, nssp-78, nssp-82,
odr-2, pdf-1, pdfr-1, phg-1, pph-5, pqn-13, pqn-25, pqn-26, pqn-35, pqn-36, prhg-1, ptl-1, qui-1, R03C1.1, R13H7.2, rgs-2, rgs-6, ric-4, scd-2, sec-6, ser-4, sipa-1, slo-2, snt-4, sphr-1,
sprr-1, sptl-2, sup-1, syd-1, T01G1.2, T05A7.7, T10B11.9, T10B5.4, T19D12.6, T25E4.1, T25F10.3, T27A10.2, tag-180, tag-68, tat-2, tba-7, tbc-8, tni-4, tnt-4, tpan-1, tsp-7, twk-11, twk-30, unc-13, unc-17,
unc-2, unc-36, unc-52, W02C12.2, xbx-1, xbx-3, xbx-9, Y105E8B.7, Y106G6G.4, Y37H2C.1, Y48D7A.1, Y67A10A.7, ZC581.9

Genes expressed here: enriched, WBPaper00024970; WBPaper00037950 (45):
- acr-12 (AcetylCholine Receptor)
- acr-14 (AcetylCholine Receptor)
- acr-9 (AcetylCholine Receptor)
- aex-3 (MAP kinase-activating death domain protein)
- C03H5.6 (BTB domain-containing protein)
- C54G4.5 (uncharacterized protein)
- cah-2 (Putative carbonic anhydrase-like protein 2)
- cccp-1 (CARD domain-containing protein)
- cla-1 (Protein clarinet)
- clip-1 (CAP-Gly domain-containing linker protein 1 homolog)
- E01G6.1 (BPTI/Kunitz inhibitor domain-containing protein)
- F48E3.2 (Major facilitator superfamily (MFS) profile domain-containing protein)
- fbxa-152 (F-box domain-containing protein)
- frpr-18 (FMRFamide peptide receptor frpr-18)
- H14E04.3 (Bestrophin homolog)
- H16D19.4 (pseudo)
- jkk-1 (Dual specificity mitogen-activated protein kinase kinase jkk-1)
- kcnl-4 (Calmodulin-binding domain-containing protein)
- mab-9 (T-box protein 12)
- molo-1 (MOLO1 domain-containing protein)
- oig-1 (Immunoglobulin domain-containing protein oig-1)
- pxn-1 (Peroxidasin homolog pxn-1)
- rab-3 (Ras-related protein Rab-3)
- rpy-1 (43 kDa receptor-associated protein of the synapse homolog)
- saeg-1 (Suppressor of activated egl-4 protein 1)
- set-11 (SET domain-containing protein)
- smvt-1 (Sodium-dependent multivitamin transporter)
- snn-1 (ATP-grasp domain-containing protein)
- snt-1 (C2 domain-containing protein;Synaptotagmin-1)
- sol-1 (Suppressor of lurcher protein 1)
- stg-2 (STarGazin (mammalian calcium channel) homolog)
- sto-2 (Stomatin-2)
- sue-1 (C2 domain-containing protein)
- T05H10.1 (Ubiquitin carboxyl-terminal hydrolase 47)
- T06F4.1 (uncharacterized protein)
- tbc-18 (RUN and TBC1 domain-containing protein 3)
- tbc-19 (TBC1 domain family member 2B)
- trpa-2 (Ion_trans domain-containing protein)
- ttr-39 (Transthyretin-like family protein)
- unc-10 (Rab-3-interacting molecule unc-10)
- unc-104 (Kinesin-like protein unc-104)
- unc-25 (Glutamate decarboxylase;Glutamate decarboxylase 1)
- unc-79 (Uncoordinated protein 79)
- W05H12.1 (Activin_recp domain-containing protein)
- Y106G6G.2 (SEC7 domain-containing protein)

Genes expressed here: enriched, WBPaper00037950 (606):
T12G3.4, F17C11.12, ceh-48, idpa-2, T14B4.9, K08F4.12, dnj-11, him-8, K12H6.6, nlf-1, eea-1, mes-1, pros-1, R01E6.5, rgs-4, inx-13, sin-3, F46G11.2, nex-1, F10E9.12, mtl-1, ahr-1, zipt-2.1, C01C4.3, cutl-17,
F47D12.3, gtl-2, E04F6.10, Y37A1A.3, Y10G11A.1, syd-2, cup-5, F55D10.4, B0198.2, F49B2.6, C33G3.6, ubr-4, egal-1, gpa-14, gldi-11, F32D8.15, ceh-54, spr-1, gst-13, T23B3.2, acr-23, sike-1, acc-3, srg-45, R05D7.3,
ZK688.10, exc-13, glt-6, zmp-1, clec-71, glt-5, ZK809.5, F46C8.1, sph-1, met-1, spex-2, pha-1, mca-1, srj-16, srh-46, F58A3.4, scl-25, srh-212, F53C3.3, mpz-1, fbxa-222, ZK54.3, D2096.7, cfi-1, C13E3.1,
deg-1, ugt-45, ins-11, cul-6, cgt-1, F27C8.2, W02D7.11, dao-6, atic-1, gtnt-40, D1046.4, rtel-1, ceh-37, exc-1, nhr-142, EGAP1.1, nlr-1, B0563.1, snu-66, cdk-11.1, T25B6.5, twk-20, ceh-13, tiam-1, F23F1.6,
acl-12, srx-41, T13H5.1, pho-7, cyk-1, mrp-8, ppk-1, F19C6.3, apr-1, C03G6.17, lgc-50, T14B4.8, F53F4.1, R10E11.5, C35B1.5, snu-23, hir-1, kcc-1, evl-14, rad-50, best-4, clec-7, mfsd-8.4, prdh-1, cror-2,
F35H12.1, math-40, acp-1, F16F9.1, T09B9.3, B0252.3, Y37F4.7, T21C9.13, dhrr-1, dmsr-6, Y18D10A.23, cdk-11.2, T20B3.14, C47E8.11, F25H2.12, flp-15, T25B9.3, suex-1, ceh-6, mrp-7, slt-1, taf-8, twk-23, wrt-5, C18C4.7,
T22F3.10, srfb-1, R05G6.10, mix-1, pdxk-1, lgc-49, Y47A7.2, elo-9, skr-5, scl-5, nhr-67, gsr-1, nssp-12, rbmx-2, attf-5, C51E3.6, dig-1, xnp-1, F01E11.3, usip-1, K01F9.2, nmy-3, exc-4, M03E7.2, B0285.6,
nssp-19, eat-3, exc-5, C09E7.7, T01G6.1, T24A6.7, rabi-1, K02B7.3, C52B9.8, C04F5.2, capg-1, M05B5.3, glt-1, F13D12.8, Y39B6A.29, frm-3, vps-36, Y57G7A.1, fbxa-183, abts-2, fipr-22, cdh-4, ifc-2, lgc-55, gcc-1,
clh-4, agr-1, nssp-7, chpf-2, clec-52, F32G8.3, Y64G10A.7, tag-342, K07F5.16, Y39B6A.27, aat-3, let-19, dmsr-3, C49G7.12, cus-2, alh-10, T23G7.3, sym-4, prpf-4, rbm-25, zyx-1, lec-4, acy-4, cepr-104.2, ZC395.5,
R07E3.7, apn-1, K10D3.6, C53C11.5, trpa-1, mig-13, T28C12.1, W01B6.3, E03A3.5, srab-4, E04F6.8, dhs-17, R03H10.6, C06E7.2, C50D2.6, gtr-1, mir-8199, R05C11.2, lim-6, F11A5.13, rab-37, K11D9.3, F57B1.6, vab-8, F35C11.4,
nep-21, H09F14.1, T24D5.2, T19D12.10, sap-140, C06A5.3, slc-36.4, mtcl-1, ZK177.9, dod-3, ttx-1, unc-63, Y73E7A.3, fkh-10, aat-1, F22F1.3, lhpp-1, aakb-2, ttc-39B, srj-4, rfp-1, sro-1, cft-1, rdy-2, dhhc-2,
C30B5.6, prp-40, rabx-5, C45B2.8, dyc-1, ncx-3, alr-1, Y67D8C.9, Y55B1BL.1, arrd-18, rund-1, C08G5.7, clc-9, ckr-1, T26H5.9, inx-12, lin-33, pde-12, W01C8.1, agns-1, nas-8, nssp-60, T02C1.2, F36F2.7, C55A1.6,
T24A6.20, gpch-1, gpla-1, glt-3, F59B10.4, ZK154.5, cids-1, tmd-2, mfap-1, suex-2, smg-1, best-13, shw-1, sbds-1, F55G1.15, aak-1, tyr-6, lin-18, E04F6.4, F59B1.10, pgp-8, hil-8, F58B3.4, H01G02.1, nlp-41,
aakg-1, T28B11.1, T19E7.6, K08E4.3, igeg-2, F56H11.2, C11E4.6, ZC317.2, Y26E6A.3, K07D4.5, pgp-3, mxt-1, exc-15, C31E10.5, nhr-146, T26H5.10, F44B9.10, K07F5.14, par-1, acc-2, gst-28, C04H4.1, C48E7.6, F41H10.4, best-1,
sptf-3, H03A11.2, itsn-1, gpdh-2, kca-1, srsx-27, max-1, uri-1, lim-9, unc-103, F52H2.3, dsh-1, T04C12.9, exc-14, F46C5.4, F26F12.3, R07A4.4, srw-94, Y51H4A.1, ser-2, fbxa-20, ric-3, C34B2.11, aly-1, C18G1.1,
bpl-1, che-10, K11E4.6, anp-1, ttbk-7, mlc-4, Y102A11A.9, T19D12.9, best-3, pgp-11, B0507.9, dnj-14, Y55F3BR.6, hmit-1.3, Y41C4A.12, ent-2, klp-3, vha-5, D1022.9, str-115, acl-3, C05D11.5, C07F11.2, aak-2, sod-4,
gpa-2, srg-54, B0416.3, VB0395L.1, R07E5.7, nhx-9, C09F12.3, hsp-43, F43G9.13, C18D4.4, F15D4.5, C50A2.3, F47B8.8, ZC21.10, bath-10, gbb-1, F07G6.10, Y39E4A.1, nhr-7, glr-1, H06I04.3, bar-1, pll-1, ctr-9, Y37A1A.4,
usp-48, R06C1.6, R12B2.2, tat-5, rbr-2, nssp-65, F09A5.2, F53A2.9, rpm-1, F54C9.9, T05A1.5, let-504, lido-8, C17G1.5, K05F6.10, H09G03.1, oig-8, cah-4, pitr-3, Y37E11AL.1, C39E9.7, Y105E8A.1, T02B11.6, cest-15, nmur-1,
unc-77, T28C6.7, F46F11.1, F28C1.1, exc-9, rhr-1, ZK418.5, sluh-7, plr-1, F13D12.3, ZK632.2, F32H5.4, F55C12.4, Y32H12A.6, kcc-2, T16H12.9, F26E4.2, unc-9, hot-7, unc-18, R08F11.1, gnrr-1, pgp-4, paqr-1, glam-1,
magu-2, thoc-5, ifb-1, gst-23, vps-54, K11H12.6, aakb-1, T19D7.5, rig-6, nucb-1, ehs-1, gpcp-1, nas-13, syx-2, mgl-3, osm-9, R10E9.2, F46H5.3, afmd-2, hmit-1.2, lips-15, F30A10.3, C31E10.6, F28E10.1, btb-5,
inx-5, Y32H12A.8, gpa-16, nep-2, B0286.1, exc-12, F44D12.2, fbxa-19, ccdc-55, epac-1, gck-3, nsy-7, hlh-3, R02E4.3, Y32H12A.7, R08D7.5, T22F3.7, anoh-2, exc-6, fozi-1, gst-5, C09F5.1, pals-24, ins-24, C27A7.3,
vrk-1, F58G11.4, smc-5, vha-12, mps-4, Y41D4A.3, Y66D12A.10, mlc-6, golg-4, slc-9B.1, gst-24, nas-31, T19D12.3, pfn-2, crp-1, T19D7.7, F19F10.3, fsn-1, K05C4.9, nac-2, ben-1, shpk-1, dhs-14, W07E11.1, str-116,
ceh-27, pals-17, F40B5.2, cpr-2, F44B9.9, drn-1, moc-5, ZK1067.4, klp-4, M02E1.1, ceh-86, T10H9.1, ceh-32, F43C11.7, T04F8.8, fbxa-2, ZK484.6, nhr-131, D1022.3, hgrs-1, rgs-1, fbxa-30, ipmk-1, unc-53, sto-4,
scrm-3, R09H10.7, C05D10.4, unc-38, lgc-12, srv-1, ima-2, tag-120, C25E10.5, mop-25.2, avr-15, mca-2, C14A4.12, lact-1, srg-14, hot-9, C53C7.5, mcm-3AP, nsf-1, F41E7.2, AH10.2, F35C8.8, nsph-1.2, F09G8.5, F27B3.6,
ifa-4, R10H10.4, Y43F8C.7, T28C12.2, glb-4, unc-5

Genes expressed here: enriched, WBPaper00037950; WBPaper00050990 (21):
C05D12.1, C17F4.8, cca-1, clec-223, cwn-2, D1079.1, F02C12.1, F13D12.10, F25H5.8, F41G4.8, F54F12.2, gar-3, iglr-1, iglr-3, lev-1, sdc-2, snf-11, sul-1, twk-43, twk-7, Y34B4A.4

Genes expressed here: enriched, WBPaper00050990 (257):
csn-6 fbxl-2 ctg-1 ssp-34 C02F5.10 acr-15 F22E5.20 F37H8.2 C13B7.6 dpf-4 aat-2 Y116A8C.9 D2092.4 sdz-27 F40D4.17 dhs-19 dhhc-9 C46G7.5 Y71G12B.31 clhm-1 gsp-3 VC5.2 ppt-1 nhr-167 T05E7.4
T13C2.3 C49A9.10 trx-1 cec-6 thn-3 srp-3 mec-5 C16A11.4 R09F10.3 srlf-4 C50F2.2 ztf-25 nhr-123 F54B11.9 K11D12.12 rbbp-5 clec-264 C13A2.10 F13E9.16 pgl-1 egl-20 sms-3 atat-2 iars-2 H20J04.4
sas-7 R05D3.6 R04D3.3 dhp-2 pvf-1 Y38H6C.9 M60.7 C50F2.5 H05C05.4 T02G5.15 sol-2 best-23 mtcu-2 F55G7.4 glb-9 F29D10.1 hum-7 grl-18 dnj-27 Y38E10A.9 gst-15 ZC247.2 sfrp-1 K01A12.2 R11H6.4
F01F1.3 bir-2 gba-3 W04E12.7 lipl-7 gei-14 Y54G2A.73 D1014.2 Y41E3.6 F25E2.2 sgcb-1 ZK262.4 W08A12.3 npr-2 sup-9 lgc-56 mig-17 clpr-3 irld-67 hcp-2 plag-15 Y42H9AR.5 D1081.12 toe-2 C36E8.4
try-16 nhr-87 C16B8.4 F55H2.8 Y61A9LA.1 stn-2 C28D4.10 daf-37 F47B10.8 F19C6.4 ZK892.5 msh-5 nfya-1 Y27F2A.8 idpp-10 nhl-1 cyp-31A3 mttu-1 tim-1 ZC262.5 M117.6 frpr-12 ZK354.6 C07E3.9 col-72
npp-16 spon-1 nssp-40 mom-1 F46C5.6 madf-1 T22F3.8 mip-2 K11C4.2 clc-19 osg-1 Y73B6BL.14 cest-16 F22D6.8 pqn-42 F13G3.12 srx-45 ZK1236.1 F53A3.1 Y59A8B.25 unc-86 R05G6.4 col-102 F33C8.4 Y82E9BR.6
Y71H2AM.6 C36E8.6 lin-25 K06A9.2 F02E8.4 eri-1 ncs-4 K01A6.5 gpr-2 pzls-1 pqn-39 C15A11.2 M04C9.1 Y65B4A.2 K04H4.5 inx-3 C44E4.5 lev-9 pho-14 msrp-6 dlc-4 Y66H1A.8 F53H4.2 twk-24 hcp-6
kal-1 lin-38 T03G11.9 talp-3 unc-31 C38C3.4 F07G11.2 T28A11.5 F58D2.2 T03F6.9 W01H2.2 F56F11.2 nrf-5 K01A2.12 C35D10.12 nspb-3 T05C12.15 ace-1 try-9 K08F4.5 cdh-9 F40F8.12 CD4.1 F40G12.5 clc-31
nssp-72 emb-30 F55A11.7 drh-3 K04C2.2 mrpl-24 col-99 M01E11.1 F08F3.10 htp-1 Y59A8B.21 glb-20 F42H10.3 H20J04.6 K08C7.6 sup-10 lgc-35 Y71A12B.12 trp-1 Y69E1A.5 ska-3 F13D11.3 Y26E6A.2 cyp-14A5 H34I24.1
zig-6 W06A7.2 mdt-21 srp-1 sdz-5 R151.1 pcyt-2.2 dct-9 F39F10.4 lin-29 lron-15 K02B12.2 ZC581.3 ZK1248.19 T01B6.1 tric-1B.1 twk-31 C35E7.5 F02E9.1 T07D4.2 lgc-34 T22C1.1 ant-1.3 metl-17 C30G12.4
ZK829.9 nstp-1 F14F3.5 R07H5.16 Y50D4B.6 Y73B6BL.12 exh-1

Structure: GABAergic neuron
neuron that uses GABA as a vesicular neurotransmitter.
Identifier: WBbt:0005190
Parent terms: is a neuron
Child terms with annotated genes: AVL (639); DVB (342); RIS (849); DD neuron (796); VD neuron (810); RME (807)
